MBD1 (methyl-CpG binding domain protein 1)
Homo sapiens, ChEA3 tissue library, heart

Content: genes co-expressed with the factor in samples of this tissue

Co-expressed genes (300):
INPPL1, BAP1, TBC1D13, CMTR1, GORASP1, PPP2R5D, NKIRAS2, CTBP1, DHX16, USP20, COG4, ACTR1A, POLL, EXOC7, GAK, GRB2, NELFCD, RNF31, ERCC3, DPH7, TBC1D10B, IGHMBP2, DHX30, SEC24C, AP2A2,
PRPF6, SUPT5H, VPS26B, RUSF1, INPP5E, PPP6R2, TMEM94, PAF1, TNPO2, HMGXB3, GPS1, MGRN1, ELAC2, TRPC4AP, DRG2, CCAR2, TOP3B, IQCE, MTHFSD, MED24, TUBGCP2, SMPD4, ZNF319, ARF1, RAB11FIP3,
TADA3, ZBTB48, ZNF276, UBTF, MED29, ASCC2, SIN3B, ZNF777, PSMC4, SBF1, GDI1, CHST10, LZTR1, PPIL2, PACS2, CXXC1, VPS16, B4GALT3, SMG5, TRMT2A, BAG6, INTS1, PSMD3, SCAF1, NISCH,
ABCF2, SKIC2, VPS39, PIGO, TYK2, STARD3, GIT1, PRRC2A, XAB2, TMEM63B, FHIP1B, SZRD1, AGPAT1, BSDC1, PHRF1, PI4KA, FTSJ3, DXO, STRADA, POLG, BRF1, TMEM222, TBC1D22B, ZNF783, NCKAP5L,
PCNX3, GPAT4, AUP1, LRP5, HDAC6, SMG6, WRAP73, NAXD, MLLT1, GPR108, RAB40C, AAMP, ARHGEF11, TFIP11, LRRC14, PACSIN2, TATDN2, RNF216, ZFPL1, POLDIP3, HSD17B1, ZNF517, HARS1, MRPL49, C8orf33,
CPSF7, MAPK8IP3, TAF6, NDOR1, KMT2B, ANKRD54, ANAPC2, AAR2, FBXL12, TRIM26, MUM1, SSU72, LSM14B, ATG4B, DMAP1, GRIPAP1, PEX10, PIP4K2B, DDX51, EIF3I, PPP1R26, RANBP10, AGAP3, TJAP1, HDGF,
MMS19, PYGO2, COASY, FAM193B, TPD52L2, AKT2, LRRC41, TCEA2, REXO1, CANT1, PTDSS2, FARSA, KLHDC4, PTPN23, RTL6, MEGF8, TAB1, SNAPC4, RECQL5, LRCH4, TM9SF4, ABL1, ARPC1A, ZDHHC5, ZNF512B,
CHMP7, RIC8A, CC2D1B, POLR3E, ZBTB22, PPOX, RBCK1, RXRB, GIGYF1, PEX5, USP22, TTC31, NPHP4, ATG2A, GPKOW, GBF1, YJU2B, NADK, CDK9, STX5, INTS15, RING1, MTCH1, SGSM3, RAB5B,
EIF3G, PTTG1IP, UBA1, SNX15, CDC37, INTS11, VARS2, MAPKAP1, ATG16L1, BBS1, CIC, PPP6R1, TBC1D9B, ADAMTS13, ABCA2, AKAP17A, ANAPC5, PIAS3, LDB1, UBN1, ATP13A1, GTF3C1, FNTB, AMBRA1, DHPS,
PEF1, EIF4H, RALGDS, CDK5RAP3, STRN4, EVI5L, TUBG2, COQ4, APBB1, GLYR1, ACP2, NPEPL1, GNB2, ABHD12, NRBP1, IFT140, CLASRP, CSNK1D, TSNARE1, PRKRIP1, CLK2, CYREN, ERI3, KATNB1, IP6K1,
CCDC22, ACTR1B, ANXA6, MAP2K2, TEAD3, MANBAL, SART1, ZNF213, MTA2, ARHGAP1, PPP1R37, SUGP2, PHF2, UBAP1, HECTD3, UBB, FKBP8, MUS81, ARAF, PIGQ, SMYD5, SCRIB, UCK1, SCAMP2, STK11IP,
FAM32A, REPIN1, TRIM3, CHMP1A, ZDHHC7, RBM22, ATXN7L3, SEC16A, SNX12, CD2BP2, ARHGEF17, FBXO10, UROD, CLSTN1, ERAL1, UBL7, RHBDD2, FAM234A, MED15, NAA40, GGA1, ARRDC1, AKR7A2, C1orf159, ARFIP2
